PLCB2
Homo sapiens, Harmonizome dataset Pathway Commons Protein-Protein Interactions

phospholipase C, beta 2.  (NCBI Entrez Gene Database, 5330)

Link: http://www.ncbi.nlm.nih.gov/gene/5330
Set type: interacting protein
Association: protein-protein associations from low-throughput or high-throughput protein-protein interaction data
Measurement: association by data aggregation

Genes (84):
FCER1A EPHB3 GNB1 TBXA2R SH3GL3 INSL6 EIF4B NPM1 NHERF1 S1PR1 SOCS5 MAP2K4 JAK2 CENPF KRAS GNG12 TRPM7 KRT18 ITPR3 ITK GNG4 FCER1G IRS4 RAD17 GNA15
MAP2K3 WDR26 ARHGAP9 FN3K JAK3 MAPK14 GAK GNG10 GNB5 EPHA1 RAC1 GNG3 IGHE ALK GNG2 SNCA RRAS PLCG1 MAP2K6 ITPR2 PPP2R5E PDLIM5 IRF7 GNG7 MYLK
WDR36 DGKZ MAP3K5 MARK1 NHERF2 CDK13 UBASH3A GNG5 ITPR1 RAB35 MAP3K1 SOCS1 PDX1 MAPK8IP3 MS4A2 GNG8 MAP2K7 STAT3 GNA14 GNA11 UBC MTIF2 SMC6 GNAQ PTPRK
GNB3 KRT74 CDC42 PIK3R2 TRPC3 TGM2 LMNB1 NRAS MEP1B
